Organism: Sus scrofa
Source: Gene Ontology annotations
Aspect: molecular function
Evidence codes: IEA electronic annotation

Genes annotated directly (1):
- GC (GC vitamin D binding protein): enables, IEA

GO term: calcidiol binding
Binding to calcidiol.
Identifier: GO:1902118
Synonyms: 25(OH)D3 binding; 25-hydroxycholecalciferol binding; 25-hydroxyvitamin D3 binding; 25OHD3 binding; calcifediol binding
Parent terms: is a D3 vitamins binding
